# Immunoglobulin heavy locus at 14q32.33 (IGH)

Organism: Homo sapiens
Source: HGNC gene groups

The IGH locus is at 14q32.33 and contains IGHV (variable) genes, IGHD (diversity) genes, IGHJ (joining) genes, and IGHA, IGHG, IGHD, IGHE and IGHM constant genes.   References: PMID:11340299, PMID:24600447.

Members (188):
IGHJ5, IGHVII-43-1, IGHJ6, IGH, IGHV3-63, IGHV1-69D, IGHV3-54, IGHD4-23, IGHVIII-11-1, IGHV3-7, IGHD6-19, IGHV3-6, IGHD7-27, IGHVII-53-1, IGHV3-30-5, IGHV1-67, IGHD6-6, IGHG1, IGHD5-12, IGHV3-37, IGHVII-22-1, IGHVIII-2-1, IGHV3-29, IGHD1-1, IGHV7-34-1,
IGHJ3, IGHV3-50, IGHV3-33, IGHD2-15, IGHV4-38-2, IGHVII-51-2, IGHVIII-26-1, IGHVII-33-1, IGHV3-36, IGHV3-15, IGHV4-39, IGHD2-21, IGHVII-60-1, IGHVIII-47-1, IGHVIII-22-2, IGHV4-80, IGHV3-71, IGHV1-58, IGHV3-47, IGHVII-15-1, IGHVII-78-1, IGHA2, IGHV4-28, IGHV3-38, IGHV3-13,
IGHV4-30-2, IGHV3-9, IGHV2-70, IGHV7-4-1, IGHV3-41, IGHV3-49, IGHD4-17, IGHE, IGHV1-68, IGHV4-55, IGHD4-11, IGHG3, IGHV2-70D, IGHV3-66, IGHV3-32, IGHVIII-82, IGHV3-35, IGHV7-40, IGHJ4, IGHV3-30-2, IGHV3-52, IGHVII-30-21, IGHV1-24, IGHV1-12, IGHV1-46,
IGHV1-14, IGHV1-69-2, IGHV3-64, IGHV3-19, IGHVIII-5-1, IGHVII-65-1, IGHV3-73, IGHV7-56, IGHV3-62, IGHJ2, IGHVIII-5-2, IGHD3-10, IGHD, IGHV1-8, IGHV3-72, IGHV3-48, IGHV3-76, IGHD5-5, IGHEP1, IGHV3-69-1, IGHD1-7, IGHVII-20-1, IGHV4-30-1, IGHVII-62-1, IGHV3-60,
IGHVIII-16-1, IGHVII-30-1, IGHVIII-67-2, IGHV7-27, IGHV3-21, IGHV1-45, IGHV3-30-3, IGHJ3P, IGHVII-40-1, IGHV2-10, IGHV3-64D, IGHVII-1-1, IGHG4, IGHV1-3, IGHD1-14, IGHV3-75, IGHV3-43, IGHVIII-76-1, IGHV7-81, IGHD3-9, IGHD2-8, IGHD5-24, IGHV3-16, IGHV1-2, IGHJ2P,
IGHV3-11, IGHD5-18, IGHVIV-44-1, IGHV5-78, IGHV8-51-1, IGHVII-67-1, IGHVII-31-1, IGHGP, IGHV3-38-3, IGHD6-13, IGHV3-33-2, IGHV3-57, IGHV1-69, IGHV3-25, IGHVIII-67-4, IGHD3-3, IGHV4-30-4, IGHD4-4, IGHV5-51, IGHV1-18, IGHV5-10-1, IGHVII-44-2, IGHV6-1, IGHVIII-13-1, IGHV3-30,
IGHV3-23, IGHV3-74, IGHV3-42, IGHD2-2, IGHV2-5, IGHVIII-67-3, IGHD3-16, IGHVIII-44, IGHV3-43D, IGHV3-22, IGHV4-61, IGHJ1, IGHD3-22, IGHVII-49-1, IGHM, IGHVII-74-1, IGHG2, IGHD1-20, IGHD6-25, IGHV1-17, IGHD1-26, IGHVII-28-1, IGHVII-46-1, IGHJ1P, IGHV3-79,
IGHVIII-25-1, IGHV3-53, IGHVIII-38-1, IGHA1, IGHV2-26, IGHV3-20, IGHV4-34, IGHV1-38-4, IGHV3-65, IGHV4-59, IGHVII-26-2, IGHV4-4, IGHV4-31

Identifier: HGNC group 349
Parent terms: subgroup of Immunoglobulin heavy (IGH)
